rRNA (pseudouridine-N3-)-methyltransferase activity
Arabidopsis thaliana, Gene Ontology annotations

Catalysis of the reaction: S-adenosyl-L-methionine + rRNA = S-adenosyl-L-homocysteine + rRNA containing N3-methylpseudouridine.

Identifier: GO:0070038
Parent terms: is a rRNA (pseudouridine) methyltransferase activity
Aspect: molecular function
Evidence codes: IBA biological aspect of ancestor

Genes annotated directly (1):
- AT5G10620 (methyltransferase): enables, IBA
